SHOX-related short stature
Rattus norvegicus, Alliance of Genome Resources disease annotations

A bone development disease characterized by height below the third percentile for chronological age that has material basis in mutation in the SHOX gene or the SHOXY gene on chromosomes Xp22.33 and Yp11.2, respectively.

Identifier: DOID:0112120
Synonyms: idiopathic familial short stature; ISS
Parent terms: is a monogenic disease; is a bone development disease; is a Growth Disorders
Evidence codes: IEA electronic annotation

Associated genes (1):
- Shox1 (SHOX homeobox 1): implicated via orthology, IEA based on SHOX (Hsa)
